# normal protein localization to kinetochore during mitotic prometaphase

Organism: Schizosaccharomyces pombe
Source: PomBase single-locus phenotype annotations

A cell phenotype observed in the vegetative growth phase of the life cycle in which the localization of a protein to the kinetochore of a chromosome is normal (i.e. indistinguishable from wild type) during prometaphase of mitosis.

Genes whose perturbation gives this phenotype (6):
- bub1 (protein kinase Bub1): bub1delta (deletion, microscopy) PMID:22660415
- bub3 (mitotic spindle checkpoint WD repeat protein Bub3): bub3delta (deletion, microscopy) PMID:22825872
- mad1 (mitotic spindle checkpoint protein Mad1): mad1-306-676 (partial_amino_acid_deletion, Knockdown, microscopy) PMID:24477934; mad1-KAKA (amino_acid_mutation, Not assayed or wild type, microscopy) PMID:26258632; mad1-S633G,P661A (amino_acid_mutation, Not assayed or wild type, microscopy) PMID:24477934; 8 more
- mad2 (mitotic spindle checkpoint protein Mad2): mad2delta (deletion, microscopy) PMID:22825872
- mid1 (anillin-related medial ring protein Mid1): mid1delta (deletion, microscopy) PMID:18378776; mid1delta431-481 (partial_amino_acid_deletion, Not assayed or wild type, microscopy) PMID:18378776
- mph1 (dual-specificity protein kinase Mph1): mph1-delta(1-150) (partial_amino_acid_deletion, Not assayed or wild type, microscopy) PMID:22825872

Identifier: FYPO:0005212
Synonyms: normal protein localisation to kinetochore during mitotic prometaphase; normal protein localization to kinetochore during prometaphase of mitosis
Parent terms: is a normal protein localization to kinetochore during mitosis
